SNORD14B (Homo sapiens): relations recorded in curated interaction databases

SNORD14B interacts with RNA18S5 (IntAct) [PMID 27184079]; RNA28S5 (IntAct) [PMID 27184079].